# calf muscle hypertrophy

Organism: Homo sapiens
Source: Harmonizome dataset HPO Gene-Disease Associations
Set type: phenotype
Association: gene-phenotype associations by mapping disease genes to disease phenotypes
Measurement: association by data aggregation

Muscle hypertrophy affecting the calf muscles. (Human Phenotype Ontology, HP_0008981)

Genes (8):
- FKTN (fukutin)
- CAV3 (caveolin 3)
- TCAP (titin-cap)
- FKRP (fukutin related protein)
- TTN (titin)
- AR (androgen receptor)
- ANO5 (anoctamin 5)
- SGCA (sarcoglycan alpha)

Link: http://compbio.charite.de/hpoweb/showterm?id=HP:0008981
